Organism: Homo sapiens
Source: miEAA, NPInter mature

microRNAs (19):
- hsa-miR-379-3p
- hsa-miR-214-5p
- hsa-miR-195-3p
- hsa-miR-10b-3p
- hsa-miR-10a-3p
- hsa-miR-497-3p
- hsa-miR-429
- hsa-miR-500b-5p
- hsa-miR-362-5p
- hsa-miR-519d-3p
- hsa-miR-200c-3p
- hsa-miR-424-5p
- hsa-miR-526b-3p
- hsa-miR-200b-5p
- hsa-miR-300
- hsa-miR-15b-5p
- hsa-miR-16-1-3p
- hsa-miR-488-3p
- hsa-miR-324-3p

microRNA set: NONHSAG001041
